Set: endosome to lysosome transport (GO:0008333)
Species: Drosophila melanogaster
Database: FlyEnrichr library GO Biological Process GeneRIF Predicted zscore
Set type: genes predicted for the term from their co-expression with genes already linked to it

Genes (38):
Su(dx), spg, Opa1, Uvrag, dos, GM130, Pak, Hcs, mop, disp, Sara, Pi3K92E, Als2, Sos, RtGEF, RhoGEF2, Sec6, Apc, l(2)gd1, Ada2a, Khc, Dark, SCAR, Patronin, Pak3,
ema, kug, Graf, gig, cnk, S1P, Fak, Vps16A, mib1, Hem, Patj, DIP2, Cyfip
